Organism: Homo sapiens
Source: Enrichr library Enrichr Submissions TF-Gene Coocurrence
Set type: genes that most often occur with a transcription factor in gene lists submitted by users
Resource: http://amp.pharm.mssm.edu/Enrichr

Genes (299):
H2AX, PXDN, HSPH1, ENO1, AURKAIP1, MYO1C, LMNA, CDKN1A, APOE, CSNK1E, DUSP1, PKN1, JUP, TUBA1B, EIF3G, LDHA, TNK2, DPYSL2, UBE2J2, GRK6, FOS, ATP6V0B, ACTG1, VIM, HHAT,
HSPB1, VEGFA, GADD45G, DBP, MYC, CYC1, MAPK8IP3, CCND1, FLNA, MPRIP, HRAS, TTYH3, CTDSP2, MBD3, RNH1, PTP4A3, SRM, ARHGEF2, GPC1, RHOB, FN1, AKT1, ATF4, EIF4EBP1, RABAC1,
CCND2, SMAD7, APP, POLRMT, MKNK2, NAPSA, CRIP2, RPS6KA4, HPCAL1, MEF2D, CEBPB, FGFR1, DBN1, PARK7, PLEC, DUSP6, HSPA8, SGK1, MAP2K2, NDUFS7, JUND, MAP2K3, SMIM29, RACK1, CLU,
CD44, MLF2, HMGA1, RPS2, SERBP1, HSP90B1, CKB, HSP90AA1, MXRA8, CLTC, NFIC, CPTP, MARCKSL1, CDC37, HSPG2, TRAF3, CIRBP, EGR1, PRDX1, ACTB, MIB2, PKD1, GNAS, ARHGDIA, FTH1,
SOX4, IGF1R, FSCN1, KLF4, ZFP36L1, AXIN1, PHC2, SDF4, CTBP1, RNPEPL1, CEBPA, DVL2, MRPS12, GADD45A, PPP1R12C, TFRC, GPX4, TUBA1A, EHD1, TMEM259, TLE5, CAV1, PIM3, DDR2, PPDPF,
ATAD3A, RPL3, NPDC1, EFHD2, GSK3B, RPL13, AGRN, DLC1, FBXW5, CCNL2, RTN4, STMN1, RPS6KA2, GPI, S100A10, IER2, EPN1, HSPA5, PDLIM7, POLR1B, HDAC5, TINAGL1, NOTCH1, FASN, MRPL20,
SLC7A5, VSIG2, APRT, VCL, LRIG1, IRS2, ACTN1, CTSD, ERRFI1, STAT3, YBX1, ID3, CDC34, ACTN4, ATP1B1, CSNK1G2, BIN1, LGALS1, UQCRC1, PRKCSH, INTS11, PIGQ, FADS1, RPLP0, GADD45B,
CCDC85B, MIF, LTBP4, SREBF1, DDOST, COL1A1, CHCHD10, BCL2L1, CTNNB1, EPRS1, DDIT4, FLNB, SCRIB, NCOA3, EEF1D, SMAD3, KHSRP, EIF4A2, RAP1GAP, FANCA, RPL18, RNF126, PKM, NFKBIA, EEF2,
CCN2, TRIM28, SQSTM1, ID1, TUBB, ACAP3, PRNP, GNAI2, HOOK2, ATP2A2, INF2, PLXNA1, SLC3A2, HSPD1, DVL3, STK11, GRN, GAA, TPI1, NR5A1, GNB2, CACNA1A, CD81, EPHA2, ITM2C,
EZR, GAPDH, ODC1, HOOK1, SRC, BTG2, AURKB, MAFK, GUK1, B3GALT6, ALDOA, MT2A, ESRRA, JUNB, ABCB1, PTPRF, MRPS7, UBC, GPSM1, TUBA4A, SSBP4, RELA, BHLHE40, TNFRSF12A, NDUFB7,
DNPEP, PUSL1, FURIN, STUB1, NCOR2, JUN, PER1, SLC2A1, AHNAK, PHGDH, HGS, PDPK1, MAPK3, POLR1G, DGKZ, MRPL41, SLC25A39, SMARCA4, CSTB, HSP90AB1, PPIF, BSG, GDF15, SBF1, GPX1,
PRG2, ATP5F1D, NIBAN2, ACOT7, ATP13A2, NDRG1, S100A6, MRTFA, GSN, GSTP1, TXNIP, NOC2L, ISG15, COLEC11, TCF3, BCAR1, PIEZO1, MAP7D1, FOXO3, EEF1A2, FKBP8, MELTF, CFL1, KIF1B

Gene list: DVL1
